Cell type: Eosinophil, Undefined
Species: Homo sapiens
Database: CellMarker 2.0
Cell Ontology: CL:0000771
Papers: A cellular census of human lungs identifies novel cell states in health and in asthma. Nature medicine 2019 (PMID 31209336)
Tissue: Undefined
Condition: normal

Marker genes (31):
- CSF2RA (colony stimulating factor 2 receptor subunit alpha): reported as CD116; company (PMID )
- IL5RA (interleukin 5 receptor subunit alpha): reported as CD125; company (PMID )
- SIGLEC10 (sialic acid binding Ig like lectin 10): company (PMID )
- PTPRC (protein tyrosine phosphatase receptor type C): reported as CD45; company (PMID )
- SPN (sialophorin): reported as CD43; company (PMID )
- CCR1 (C-C motif chemokine receptor 1): reported as CD191; company (PMID )
- CD53 (CD53 molecule): company (PMID )
- S100A9 (S100 calcium binding protein A9): company (PMID )
- FCGR1A (Fc gamma receptor Ia): reported as CD64; company (PMID )
- IL3RA (interleukin 3 receptor subunit alpha): reported as CD123; company (PMID )
- CR1 (complement C3b/C4b receptor 1 (Knops blood group)): reported as CD35; company (PMID )
- IL6R (interleukin 6 receptor): reported as CD126; company (PMID )
- F4/80: company (PMID )
- FUT4 (fucosyltransferase 4): reported as CD15, SSEA-1; company (PMID )
- CD52 (CD52 molecule): company (PMID )
- Galectin-9: company (PMID )
- ITGA4 (integrin subunit alpha 4): company (PMID )
- IL9R (interleukin 9 receptor): reported as CD129; company (PMID )
- C5AR1 (complement C5a receptor 1): reported as CD88; company (PMID )
- C3AR1 (complement C3a receptor 1): reported as C3AR; company (PMID )
- CD24 (CD24 molecule): company (PMID )
- CCR3 (C-C motif chemokine receptor 3): reported as CD193; company (PMID )
- CD9 (CD9 molecule): company (PMID )
- FCER2 (Fc epsilon receptor II): reported as CD23; company (PMID )
- CD244 (CD244 molecule): company (PMID )
- LAIR1 (leukocyte associated immunoglobulin like receptor 1): reported as CD305; company (PMID )
- PTGDR2 (prostaglandin D2 receptor 2): reported as CD294; company (PMID )
- CLC (Charcot-Leyden crystal galectin): experiment (PMID 31209336)
- Fc-epsilon RI-alpha: company (PMID )
- CXCR3 (C-X-C motif chemokine receptor 3): reported as CD183; company (PMID )
- SIGLEC8 (sialic acid binding Ig like lectin 8): company (PMID )
